GO term: U4 snRNA 3'-end processing
Species: Sus scrofa
Database: Gene Ontology annotations
Description: Any process involved in forming the mature 3' end of a U4 snRNA molecule.
Identifier: GO:0034475
Synonyms: U4 snRNA 3' end processing
Parent terms: is a snRNA 3'-end processing
Aspect: biological process
Evidence codes: IBA biological aspect of ancestor

Genes annotated directly: involved in, IBA (7):
- EXOSC4 (exosome component 4)
- EXOSC3 (exosome component 3)
- EXOSC6 (exosome component 6)
- EXOSC2 (exosome component 2)
- EXOSC7 (exosome component 7)
- EXOSC8 (exosome component 8)
- EXOSC9 (exosome component 9)
